microRNA set: FXR2
Species: Homo sapiens
Database: miEAA, NPInter mature

microRNAs (6):
hsa-miR-196b-3p hsa-miR-338-3p hsa-miR-324-3p hsa-miR-4306 hsa-miR-185-3p hsa-miR-4644
